Organism: Homo sapiens
Source: Enrichr library TISSUES Curated 2025
Set type: genes or proteins expressed in a tissue or cell type
Resource: https://tissues.jensenlab.org/Search

Genes (29):
TMEM132E, RHBDL2, PSMG3, RNASEK, IL22RA1, CD163L1, AKAP7, TBL1XR1, CENPU, FAM174A, KRT222, TERF2, SLC7A6OS, KHDC4, LNPK, TTC21B, SELENOK, LARP6, CNNM3, SLC25A40, SH3KBP1, NRN1, PHACTR4, KIF21A, ASB4,
GTF2H5, PCP4, RPS3, MAGT1

Gene list: ADRENAL CORTEX
